Epithelial cell, Lung, Lung Squamous Cell Carcinoma
Homo sapiens, CellMarker 2.0

Cell Ontology: CL:0000066
Papers: LINE-1 Retrotransposition Promotes the Development and Progression of Lung Squamous Cell Carcinoma by Disrupting the Tumor-Suppressor Gene FGGY. Cancer research 2019 (PMID 31289132)
Tissue: Lung
Condition: Lung Squamous Cell Carcinoma

Marker genes (1):
- E-cadherin: experiment (PMID 31289132)
